Organism: Homo sapiens
Source: ScType database
Tissue: Muscle

Expressed markers (15):
- IL7R (interleukin 7 receptor)
- CD3E (CD3 epsilon subunit of T-cell receptor complex)
- TRAC (T cell receptor alpha constant)
- MATK (megakaryocyte-associated tyrosine kinase)
- CD247 (CD247 molecule)
- CD8A (CD8 subunit alpha)
- CD2 (CD2 molecule)
- NKG7 (natural killer cell granule protein 7)
- NCR1 (natural cytotoxicity triggering receptor 1)
- GZMA (granzyme A)
- ITK (IL2 inducible T cell kinase)
- RP11-61O1.1
- IL2RB (interleukin 2 receptor subunit beta)
- SYTL1 (synaptotagmin like 1)
- RP11-444A22.1

Cell type: Lymphoid cells, Muscle
